Gene set: PMC5354678-oncotarget-08-10531-s008.xlsx-Chea Down PIK3Ca Altered T test-Unnamed 19
Species: Homo sapiens
Database: Enrichr library Rummagene signatures
Study: PMC5354678
Set type: gene sets mined from supplementary tables of open-access papers
Resource: https://rummagene.com/

Labelled down (14):
PPIA, LSM3, SKP2, TCF3, FBXO30, MLXIP, TLN1, MARK2, SLC39A13, MLLT1, SIGIRR, MECP2, TEAD1, MAP3K11
